Organism: Sus scrofa
Source: Gene Ontology annotations
Aspect: biological process
Evidence codes: IEA electronic annotation

Genes annotated directly (1):
- MTM1 (myotubularin 1): involved in, IEA

Further genes annotated to more specific terms (42):
- A0A4X1SMP0
- ATG2A (autophagy related 2A)
- ATM (ATM serine/threonine kinase)
- CHEK2 (checkpoint kinase 2)
- ELAPOR1 (endosome-lysosome associated apoptosis and autophagy regulator 1)
- FEZ1 (fasciculation and elongation protein zeta 1)
- FEZ2 (fasciculation and elongation protein zeta 2)
- FLCN (folliculin)
- FNIP1 (folliculin interacting protein 1)
- IFT20 (intraflagellar transport 20)
- LOC110258247
- LRRK2 (leucine rich repeat kinase 2)
- LRSAM1 (leucine rich repeat and sterile alpha motif containing 1)
- MTMR3 (myotubularin related protein 3)
- MTOR (mechanistic target of rapamycin kinase)
- NUPR1 (nuclear protein 1, transcriptional regulator)
- PHF23 (PHD finger protein 23)
- PIKFYVE (phosphoinositide kinase, FYVE-type zinc finger containing)
- PINK1 (PTEN induced kinase 1)
- PIP4K2A (phosphatidylinositol-5-phosphate 4-kinase type 2 alpha)
- PIP4K2B (phosphatidylinositol-5-phosphate 4-kinase type 2 beta)
- PIP4K2C (phosphatidylinositol-5-phosphate 4-kinase type 2 gamma)
- PPP3CB (protein phosphatase 3 catalytic subunit beta)
- RAB3GAP1 (RAB3 GTPase activating protein catalytic subunit 1)
- RAB3GAP2 (RAB3 GTPase activating non-catalytic protein subunit 2)
- RALB (RAS like proto-oncogene B)
- RNF5 (ring finger protein 5)
- SH3GLB1 (SH3 domain containing GRB2 like, endophilin B1)
- SMCR8 (SMCR8-C9orf72 complex subunit)
- SNX18 (sorting nexin 18)
- SNX30 (sorting nexin family member 30)
- SNX4 (sorting nexin 4)
- SNX7 (sorting nexin 7)
- STING1 (stimulator of interferon response cGAMP interactor 1)
- TBC1D12 (TBC1 domain family member 12)
- TFEB (transcription factor EB)
- TMEM39A (transmembrane protein 39A)
- TRIM32 (tripartite motif containing 32)
- UBQLN2 (ubiquilin 2)
- USP33 (ubiquitin specific peptidase 33)
- WDR45 (WD repeat domain 45)
- WIPI1 (WD repeat domain, phosphoinositide interacting 1)

GO term: regulation of vacuole organization
Any process that modulates the frequency, rate or extent of a process involved in the formation, arrangement of constituent parts, or disassembly of a vacuole.
Identifier: GO:0044088
Synonyms: regulation of vacuole organisation
Parent terms: is a regulation of organelle organization
Regulates: regulates vacuole organization
Child terms with annotated genes: positive regulation of vacuole organization (22); regulation of lysosome organization (6); regulation of autophagosome assembly (38)
